Organism: Mus musculus
Source: Gene Ontology annotations
Aspect: biological process
Evidence codes: IBA biological aspect of ancestor; IDA direct assay; IEA electronic annotation; ISO sequence orthology; ISS sequence or structural similarity

Genes annotated directly (12):
- Trpm3 (transient receptor potential cation channel, subfamily M, member 3): involved in, IDA PMID:36283409
- Gls (glutaminase): involved in, IDA PMID:22228304; IEA; ISO
- Samhd1 (SAM domain and HD domain, 1): involved in, IDA PMID:29379009; IEA; ISO
- Tcra (T cell receptor alpha chain): acts upstream of or within, IDA PMID:21606376
- Trpm4 (transient receptor potential cation channel, subfamily M, member 4): involved in, IDA PMID:29211714; ISS; IEA; ISO
- Gnmt (glycine N-methyltransferase): involved in, IBA; ISO; IEA
- Shmt1 (serine hydroxymethyltransferase 1 (soluble)): involved in, IDA PMID:11063567; ISS; IEA; ISO
- Kcnj12 (potassium inwardly-rectifying channel, subfamily J, member 12): involved in, ISS; IEA
- Itpr1 (inositol 1,4,5-trisphosphate receptor 1): involved in, IDA PMID:35568199; ISO
- Trpm7 (transient receptor potential cation channel, subfamily M, member 7): involved in, IDA PMID:30108148
- Mcoln1 (mucolipin 1): involved in, IDA PMID:29019981; IEA; ISO
- Acaca (acetyl-Coenzyme A carboxylase alpha): involved in, IDA PMID:20952656

Genes annotated directly: involved in, ISO (26):
- Defa16 (defensin, alpha, 16)
- Defa15 (defensin, alpha, 15)
- Defa1 (defensin, alpha 1)
- Defa27 (defensin, alpha, 27)
- Defa26 (defensin, alpha, 26)
- Defa11 (defensin, alpha, 11)
- Defa17 (defensin, alpha, 17)
- Defa7 (defensin, alpha, 7)
- Defa2 (defensin, alpha, 2)
- Trpv6 (transient receptor potential cation channel, subfamily V, member 6)
- Defa24 (defensin, alpha, 24)
- Defa5 (defensin, alpha, 5)
- Defa40 (defensin, alpha, 40)
- Defa10 (defensin, alpha, 10)
- Defa8 (defensin, alpha, 8)
- Defa9 (defensin, alpha, 9)
- Defa28 (defensin, alpha, 28)
- Defa34 (defensin, alpha, 34)
- Defa30 (defensin, alpha, 30)
- Defa31 (defensin, alpha, 31)
- Defa23 (defensin, alpha, 23)
- Palb2 (partner and localizer of BRCA2)
- Defa3 (defensin, alpha, 3)
- Defa13 (defensin, alpha, 13)
- Defa25 (defensin, alpha, 25)
- Defa14 (defensin, alpha, 14)

Genes annotated directly: involved in, ISS; IEA; ISO (21):
Tk1, Me1, Kcnt1, Appl2, Gbp5, Usp16, Hcn1, Kcnj2, Itpr3, Aqp2, Apip, Trpm2, Sycp1, Tdo2, Aldh1a3, Aldh1a2, Aqp5, Trpa1, Osbpl2, Shmt2, Aldh9a1

Genes annotated directly: involved in, ISS; ISO (7):
- Aqp4 (aquaporin 4)
- Ssbp1 (single-stranded DNA binding protein 1)
- Hsd17b10 (hydroxysteroid (17-beta) dehydrogenase 10)
- Golga2 (golgin A2)
- Trpv1 (transient receptor potential cation channel, subfamily V, member 1)
- Gria3 (glutamate receptor, ionotropic, AMPA3 (alpha 3))
- Dnm1 (dynamin 1)

Genes annotated directly: involved in, IEA (5):
- Crtc1 (CREB regulated transcription coactivator 1)
- Crtc2 (CREB regulated transcription coactivator 2)
- Crtc3 (CREB regulated transcription coactivator 3)
- Evl (Ena-vasodilator stimulated phosphoprotein)
- Vasp (vasodilator-stimulated phosphoprotein)

Genes annotated directly: involved in, IEA; ISO (16):
Cbr4, Cryz, Kcnn4, Upb1, Cby1, Acot13, B2m, Acacb, Hprt1, Sod2, Pkd2, Pkd2l1, Cth, Thg1l, Mat1a, Icam5

Genes annotated directly: involved in, ISS (4):
- Ryr3 (ryanodine receptor 3)
- Trpv5 (transient receptor potential cation channel, subfamily V, member 5)
- Ryr1 (ryanodine receptor 1, skeletal muscle)
- Aldoa (aldolase A, fructose-bisphosphate)

GO term: protein homotetramerization
The formation of a protein homotetramer, a macromolecular structure consisting of four noncovalently associated identical subunits.
Identifier: GO:0051289
Synonyms: protein homotetramer assembly; protein homotetramer biosynthesis; protein homotetramer biosynthetic process; protein homotetramer formation
Parent terms: is a protein homooligomerization; is a protein tetramerization
